Organism: Homo sapiens
Source: DisGeNET, all sources
Class: Disease or Syndrome

Score 0.3 or more (1):
ALAS1

Score 0.1 to 0.3 (1):
- UROD (uroporphyrinogen decarboxylase)

Score below 0.1, mostly text-mined (24):
ALAD HMBS PPOX CPOX FECH HFE ALAS2 CALCA LMNA UROS ABCB6 CRP CYP2B6 CYP2D6 CYP3A4 EPO GATA1 GBE1 KRT18 SH2D1A SLC15A2 AIP PPARGC1A HAMP

Disease: Disorders of Porphyrin Metabolism
UMLS: C0032708
